Kinase: JAK3 (Janus kinase 3)
Organism: Homo sapiens
Source: KEA3, PhosD.All library
Content: substrates predicted by PhosD

Predicted substrates (156):
MAP4K1, CSF2RB, PTPN11, PRKCZ, TEK, DNM2, SPTA1, RPS6KB1, FER, DAG1, PRKCD, PIM1, ARRB1, ITGB4, ZAP70, S100A8, GAB2, MAPK14, FCGR1A, EPOR, SOCS1, FN1, GRB7, PIK3R2, STAT6,
CEACAM1, IL2RB, INPPL1, KIT, NFKB1, IFNGR1, CBLC, ALK, IL6R, CSK, LRRK1, JAK3, SRC, MAPK8, DOK1, S100A7, ERBB2, VAV1, TYK2, JAK1, MAPK6, SPTAN1, IFNAR1, FES, CRKL,
MET, NFATC1, STAT1, FGFR2, VAV3, LTK, EIF2AK2, LCK, SOS2, SYK, LEPR, SOCS7, EGFR, INPP5D, DDR2, PRKDC, PPP3R1, TEC, RET, CBLB, GHR, MST1R, ERBB4, SHC1, ABL2,
STAT2, ILK, RAF1, SH2B2, AXL, FCGR2B, STAT5B, FCGR2A, GRB2, GAB1, BMX, MAPK1, SPTBN1, EPHA2, PIK3C2B, PLCG1, MAPKAPK2, RASA1, IFNAR2, CSF1R, STAP2, GRAP, LYN, CRK, FYN,
ABL1, PDGFRB, BTK, CD3E, ACTN4, SHB, PTK2, MAPK3, NTRK2, IL27RA, FLNA, BCR, AGAP2, PTPN6, KDR, IRS1, NTRK3, CBL, IL4R, NLK, CD22, ERBB3, CDK1, IL2RG, NTRK1,
ARAP1, IGF1R, IL6ST, STAT3, DDR1, PRKCA, S100A9, GRAP2, IL3RA, IRS2, IL21R, PIK3R1, IL5RA, IL7R, INSR, SOS1, RPS6KA3, STAT5A, JAK2, MPL, DOK2, LCP2, FLT1, FCGR3A, PDGFRA,
FLT4, IL10RA, OSMR, PTK2B, EPS8, PLCG2
